Set: SERPINA12
Species: Homo sapiens
Database: Harmonizome dataset Pathway Commons Protein-Protein Interactions
Description: serpin peptidase inhibitor, clade A (alpha-1 antiproteinase, antitrypsin), member 12.  (NCBI Entrez Gene Database, 145264)
Link: http://www.ncbi.nlm.nih.gov/gene/145264
Set type: interacting protein
Association: protein-protein associations from low-throughput or high-throughput protein-protein interaction data
Measurement: association by data aggregation

Genes (82):
- C10orf90 (chromosome 10 open reading frame 90)
- CYB5R4 (cytochrome b5 reductase 4)
- TUBA1A (tubulin alpha 1a)
- PSIP1 (PC4 and SRSF1 interacting protein 1)
- DDX17 (DEAD-box helicase 17)
- AIFM1 (apoptosis inducing factor mitochondria associated 1)
- TUBB6 (tubulin beta 6 class V)
- DNAJB11 (DnaJ heat shock protein family (Hsp40) member B11)
- GTF2I (general transcription factor IIi)
- PRDX4 (peroxiredoxin 4)
- VCP (valosin containing protein)
- UBC (ubiquitin C)
- HSPD1 (heat shock protein family D (Hsp60) member 1)
- HNRNPH1 (heterogeneous nuclear ribonucleoprotein H1)
- HSP90AB1 (heat shock protein 90 alpha family class B member 1)
- POLR2A (RNA polymerase II subunit A)
- DDX3Y (DEAD-box helicase 3 Y-linked)
- COPB1 (coat protein complex I subunit beta 1)
- EEF1A2 (eukaryotic translation elongation factor 1 alpha 2)
- DARS2 (aspartyl-tRNA synthetase 2, mitochondrial)
- ACLY (ATP citrate lyase)
- PSPC1 (paraspeckle component 1)
- HSP90AA1 (heat shock protein 90 alpha family class A member 1)
- VPS54 (VPS54 subunit of GARP complex)
- FASN (fatty acid synthase)
- EEF1A1P5 (eukaryotic translation elongation factor 1 alpha 1 pseudogene 5)
- PRDX2 (peroxiredoxin 2)
- DDX4 (DEAD-box helicase 4)
- CCT4 (chaperonin containing TCP1 subunit 4)
- SARNP (SAP domain containing ribonucleoprotein)
- MAN1B1 (mannosidase alpha class 1B member 1)
- MCM2 (minichromosome maintenance complex component 2)
- KIF5B (kinesin family member 5B)
- OCIAD2 (OCIA domain containing 2)
- TCP1 (t-complex 1)
- CCT3 (chaperonin containing TCP1 subunit 3)
- DNAJA3 (DnaJ heat shock protein family (Hsp40) member A3)
- MATR3 (matrin 3)
- DNAJA1 (DnaJ heat shock protein family (Hsp40) member A1)
- EEF1A1 (eukaryotic translation elongation factor 1 alpha 1)
- TUBB2A (tubulin beta 2A class IIa)
- SPATA7 (spermatogenesis associated 7)
- DDX3X (DEAD-box helicase 3 X-linked)
- TUBA1C (tubulin alpha 1c)
- SNRPA (small nuclear ribonucleoprotein polypeptide A)
- TIMM50 (translocase of inner mitochondrial membrane 50)
- HAX1 (HCLS1 associated protein X-1)
- DNAJA2 (DnaJ heat shock protein family (Hsp40) member A2)
- RPSA (ribosomal protein SA)
- PCMT1 (protein-L-isoaspartate (D-aspartate) O-methyltransferase)
- CCT5 (chaperonin containing TCP1 subunit 5)
- HNRNPH2 (heterogeneous nuclear ribonucleoprotein H2)
- SEC24C (SEC24 homolog C, COPII component)
- USP9X (ubiquitin specific peptidase 9 X-linked)
- DDX5 (DEAD-box helicase 5)
- FUS (FUS DNA/RNA binding protein)
- AHCY (adenosylhomocysteinase)
- HNRNPF (heterogeneous nuclear ribonucleoprotein F)
- HBD (hemoglobin subunit delta)
- MPG (N-methylpurine DNA glycosylase)
- RUVBL1 (RuvB like AAA ATPase 1)
- SPAG17 (sperm associated antigen 17)
- ROCK2 (Rho associated coiled-coil containing protein kinase 2)
- HNRNPUL1 (heterogeneous nuclear ribonucleoprotein U like 1)
- HSPA4 (heat shock protein family A (Hsp70) member 4)
- TRIM28 (tripartite motif containing 28)
- TUBB (tubulin beta class I)
- HSP90B1 (heat shock protein 90 beta family member 1)
- RUVBL2 (RuvB like AAA ATPase 2)
- TSLIG3B (tRNA splicing ligase complex subunit 3B)
- TFG (trafficking from ER to golgi regulator)
- POLR2B (RNA polymerase II subunit B)
- PSMD12 (proteasome 26S subunit, non-ATPase 12)
- TUBB4B (tubulin beta 4B class IVb)
- PRDX1 (peroxiredoxin 1)
- CLPX (caseinolytic mitochondrial matrix peptidase chaperone subunit X)
- MYH9 (myosin heavy chain 9)
- SFPQ (splicing factor proline and glutamine rich)
- MACC1 (MET transcriptional regulator MACC1)
- DDX39B (DExD-box helicase 39B)
- SEC31A (SEC31 homolog A, COPII component)
- YWHAE (tyrosine 3-monooxygenase/tryptophan 5-monooxygenase activation protein epsilon)
